# PMC3307061-onc2011301x21.xls-gene sets-Lim MaSC-enriched Vs Mature Luminal Down

Organism: Homo sapiens
Source: Enrichr library Rummagene signatures
Set type: gene sets mined from supplementary tables of open-access papers
Resource: https://rummagene.com/

Labelled down (126):
ADCY3, AJAP1, ALKBH2, ANKRD11, ANKRD16, APLN, ARID4B, ARID5A, B4GALNT4, BCL11A, BRMS1L, C1S, CACTIN, CBX1, CCT4, CCT5, CENPW, CHD7, CISD1, CMSS1, CSNK2A2, CUL1, CYP26B1, DPP6, DYRK2,
EIF3B, EMILIN2, ERCC8, ETV5, EXOSC4, EXTL2, FAR1, FBL, FBXL12, FBXO31, FCHO1, FERMT3, FEZ1, FOXC2, GNAS, GOSR2, HERPUD1, HES7, HPS5, HSPA14, HSPA8, ID4, IGSF9B, INTS6L, ISYNA1,
KLHL23, KLHL7, LARP1, LARP4, LMNB2, LRFN4, LSG1, LTC4S, LURAP1, MAGEH1, MAGOH, MBNL1, MKRN2, MLKL, MON1A, MRGPRF, MRPL1, MSANTD2, MYL7, MYOT, NAP1L3, NASP, NDUFAF2, NDUFAF4, NECAB1,
NFASC, NKRF, NUDCD1, OR4P4, PCDH7, PDXK, PHF21B, PINX1, PKNOX2, PLPPR2, PLTP, POGLUT2, POLR2L, POLR3A, POU5F1, POU5F1B, PRDM1, PRR3, PRSS53, PXN, RAB36, RABEPK, RAVER1, RBM17, RBMX,
RBPMS, RGS17, RPUSD2, RRP1, SF3A3, SH3PXD2B, SIK2, SKI, SLC38A1, SMAD7, SNRPD1, SNX11, SSR3, SVIL, TCF3, THUMPD2, TTL, UQCRH, UQCRHL, UTP11, VWCE, ZAP70, ZC3H12B, ZNF324, ZNF324B,
ZRANB2

Study: PMC3307061
